Gene list: intestinal bulb
Species: Danio rerio
Database: FishEnrichr library Phenotype GeneRIF
Set type: genes linked to the term through PubMed papers that mention both

Genes (9):
aldh8a1, aldh1a3, fgf10a, ghsra, slc2a2, ghrl, crabp2a, crabp2b, fabp2
